# acidinduced

Organism: Homo sapiens
Source: Harmonizome dataset GeneRIF Biological Term Annotations
Set type: biological term
Association: gene-biological term associations from literature-supported statements describing functions of genes
Measurement: association by literature curation

Genes (125):
ADIPOQ, AGER, AGO3, AHR, APP, AQP1, AREG, ASIC1, ASIC3, ATF4, ATP8B1, BCL2, BCL2L1, CACYBP, CARD10, CCL15, CCNE1, CD38, CDK5, CDKN1A, CDKN1B, CDKN2A, CEBPA, CEBPB, CLIC1,
CNOT9, CRABP2, CREBBP, CRYGD, CTNNB1, CXCL8, DDIT3, DICER1, DLC1, EGFR, EGR1, EIF2AK2, EIF2AK3, ELF3, EP300, FABP1, FOSL1, GAB1, GABPA, GH1, GNAI2, GSTP1, HBEGF, HGF, HHEX,
HIF1A, HSP90B1, IRF1, ITGA5, ITGB1, JAK2, JUN, KDM6A, LYN, MAPK1, MAPK14, MAPK3, MIR125B1, MIR125B2, MMP2, MMP9, MTOR, MYC, MYD88, NANOG, NCF2, NFE2L2, NFKB1, NGB, NOX5,
NPM1, NR1H4, NR2F1, NUCLEOLIN, OGG1, PARK7, PHB2, PIK3CA, PIK3CB, PIK3CG, PLA2G4B, POU5F1, PPARG, PPP5C, PRKCA, PRKCD, PTEN, PTGES, PTGS2, RAB15, RAC1, RAF1, RARB, RARG, RIPK1,
RXRA, SH3BGRL3, SLC9A1, SLC9A2, SMPD1, SOD2, SP1, SRC, SREBF1, STAT2, STAT3, STAT5B, TLR2, TLR3, TLR7, TLR9, TNF, TNFSF10, TNFSF11, TP53, TRPV1, VEGFA, WNT11, WNT4, WRN
